Organism: Homo sapiens
Source: ChEA3 tissue library, breast
Content: genes co-expressed with the factor in samples of this tissue

Co-expressed genes (300):
RALGAPB, CITED2, ATG12P2, RP11-62J1.3, MT1G, RP11-629B11.4, AC078974.2, NDUFB4P10, YWHABP2, GPM6B, RP11-700P18.1, RP11-1H8.1, RPL21P132, RP11-98H4.4, RP11-278C7.2, GTF2B, MT1H, KLRC4, GPR132, NCBP2AS2, RP11-62E14.2, KLRC4-KLRK1, RPS26P43, RPL34P31, AC097713.5,
ADGRG5, RPL23AP68, B3GALNT2, CTC-512J14.5, VPS37A, MTATP6P24, MTND6P13, NEFHP1, ZNF671, RPL30P7, MTND1P5, PTGER4, MYO16, CTD-2583A14.9, RAB11FIP2, SUMO4, RP13-488H8.1, CTB-158E9.2, RP11-252I14.2, MED26, ZFAND5, RP11-536L3.4, RP1-261D10.1, RP4-581F12.1, CTB-47B8.1,
RP11-549L6.2, TRIM48, TNFAIP3, CTC-326K19.6, CD300LD, PCBP2P1, RP11-223J6.1, RP11-269G24.8, HSPA8P3, DORIP1, ARL6IP1P1, RP11-109N23.5, SNRPGP5, RP11-390K5.1, RP11-18B3.2, ZBTB32, PITPNC1, MGAT4C, ETF1P2, KLRK1, PIK3C3, SNTG2, RP11-475I24.1, NEK1, RP11-57K17.1,
NLRP6, SIK3, HMGB1P14, AC007256.5, RP11-1110J8.1, LPAL2, RP1-164L12.1, CDK19, PACRGL, TPM3P7, ZNF639, AC008850.3, KBTBD12, SNX18P3, MSANTD4, KDM5A, CTD-2525I3.8, TRAV13-1, RP4-595K12.1, RP11-4K3__A.3, RP11-739N20.3, KMT5AP1, ZNF299P, RP11-492I2.1, RP11-572M11.2,
CCT5P1, RPL12P48, RAB44, PBX4, PSMA2P2, FANCB, DUXB, RP11-134F2.7, DISP1, SACK1F, MTND2P39, AP005901.1, RP11-567B20.2, H2AZP6, DPRXP1, ZNF616, STK17A, RGS13, CNTF, RGPD8, MPRIPP1, NUDT4, KLRC3, CASS4, RP11-1174L13.2,
RP11-334A14.2, RPL30P13, ZNF619, XCL1, RPL23AP1, RPL29P12, MORF4L1P1, ZNF630, DDX47, AC073052.1, PANK3, PPP4R3A, PRKCH, PDHX, RP11-166O4.4, HMGB3P5, KRT18P67, LZTFL1, EIF2AK3, KCNA3, AC017035.2, RIOK2, TUBB8P2, SEC22C, CFAP210,
MTUS2, MEF2A, GRM7, RP11-466F5.6, RPL21P23, LEKR1, HNRNPA1P38, RP11-307E17.11, BNIP3P16, TMEM217, ZNF207, SRP54-AS1, TCF12, EIF4BP6, AUH, SDCBP, AP000866.1, OR4F13P, DIS3, AC005262.4, COL28A1, MORF4L2, RP11-213G2.1, KLHL15, MED17,
RP4-539M6.19, BMERB1, AC105402.2, KLHL27, CTD-2083E4.5, AC013410.1, AC125238.2, MDFIC, CDC34, SUGT1, TRBV27, ZNF440, RP3-415N12.1, MORC3, SYTL3, KLF12, VAMP3, RP11-665C16.1, ZDHHC2, RPS19P3, PRPF39, AC096649.1, CUL5, THEMIS, RPS20P10,
SETD4, EXOSC9, NOTO, NPM1P26, MTMR9, DNTTIP2, ZNF808, CRLF3, ANGEL2, RPS20P1, DDX25, RP11-417N10.5, ICE2, POLK, FEM1C, ZNF182, AC241585.1, ZNF264, AP3B1, SLC26A8, RP11-244K5.7, ZNF563, MTRF1, L3MBTL3, CDKN2AIP,
RP11-16E23.4, NMBR, RP11-56B16.1, MALT1, PHKG1P1, DYNLT4, ZFX, SIK1, NPAT, MEIOC, PHLPP1, RP11-517P14.7, HYCC1, PTGES3P1, ZFP37, RP11-730G20.2, HSD17B1P1, FGF9, TOR1AIP2, NEU1, OR11M1P, OSTM1, ZNF621, RNF170, TNKS,
CNGA1, RP4-575N6.2, ATF4P1, ATF4P2, RP11-475E11.2, FBXL2, PBRM1, FXR1, ZNF615, TPMTP1, APAF1, ZSCAN29, TMX3, TMEM67, ZNF445, ZNF658, ZNF382, SUSD6, SKP2, ALG11, AXDND1, UBR1, HERC4, NUBPL, DPPA5P4,
CLASP2, DBT, DBR1, ARG2, CHMP4BP1, RP11-864G5.1, APPL1, SGTB, ATP5F1AP7, ZNF221, RLF, SDCBPP1, CTB-50E14.5, TTBK2, LEPROTL1, KIAA1143, ZNF605, CDK10, TUT4, TPM3P9, LPO, ZNF836, ZNF891, TASOR, CFAP97

Transcription factor: ZNF197 (zinc finger protein 197)
